Organism: Homo sapiens
Source: Enrichr library DGIdb Drug Targets 2024
Set type: protein targets of a drug or compound
Resource: https://dgidb.org/

Genes (28):
- ALDH1A1 (aldehyde dehydrogenase 1 family member A1)
- ATXN2 (ataxin 2)
- CBX1 (chromobox 1)
- CYP1A2 (cytochrome P450 family 1 subfamily A member 2)
- CYP2C19 (cytochrome P450 family 2 subfamily C member 19)
- CYP2D6 (cytochrome P450 family 2 subfamily D member 6 (gene/pseudogene))
- CYP3A4 (cytochrome P450 family 3 subfamily A member 4)
- ESR1 (estrogen receptor 1)
- ESR2 (estrogen receptor 2)
- GHRL (ghrelin and obestatin prepropeptide)
- GNRH1 (gonadotropin releasing hormone 1)
- HSD17B10 (hydroxysteroid 17-beta dehydrogenase 10)
- IGF1R (insulin like growth factor 1 receptor)
- IL1B (interleukin 1 beta)
- IL6R (interleukin 6 receptor)
- IL6ST (interleukin 6 cytokine family signal transducer)
- MAPT (microtubule associated protein tau)
- PIK3CA (phosphatidylinositol-4,5-bisphosphate 3-kinase catalytic subunit alpha)
- PIK3CG (phosphatidylinositol-4,5-bisphosphate 3-kinase catalytic subunit gamma)
- PLAT (plasminogen activator, tissue type)
- PTGS2 (prostaglandin-endoperoxide synthase 2)
- TERT (telomerase reverse transcriptase)
- THPO (thrombopoietin)
- TP53 (tumor protein p53)
- TSHB (thyroid stimulating hormone subunit beta)
- UGT1A1 (UDP glucuronosyltransferase family 1 member A1)
- UGT1A8 (UDP glucuronosyltransferase family 1 member A8)
- VDR (vitamin D receptor)

Gene set: RALOXIFENE
